positive regulation of g-protein coupled receptor protein signaling pathway
Homo sapiens, Harmonizome dataset GO Biological Process Annotations

Any process that activates or increases the frequency, rate or extent of G-protein coupled receptor protein signaling pathway activity. (Gene Ontology, GO_0045745)

Link: http://amigo.geneontology.org/amigo/term/GO:0045745
Set type: biological process
Association: gene-biological process associations from curated gene annotations
Measurement: association by literature curation

Genes (19):
- F2 (coagulation factor II, thrombin)
- ARRDC3 (arrestin domain containing 3)
- DRD2 (dopamine receptor D2)
- KLK5 (kallikrein related peptidase 5)
- PDE6H (phosphodiesterase 6H)
- PDE6G (phosphodiesterase 6G)
- C3 (complement C3)
- PTGDR2 (prostaglandin D2 receptor 2)
- KLK6 (kallikrein related peptidase 6)
- NOS1 (nitric oxide synthase 1)
- CNTN2 (contactin 2)
- GPER1 (G protein-coupled estrogen receptor 1)
- KLK14 (kallikrein related peptidase 14)
- ACP3 (acid phosphatase 3)
- CAV2 (caveolin 2)
- TMOD2 (tropomodulin 2)
- GSK3A (glycogen synthase kinase 3 alpha)
- DRD3 (dopamine receptor D3)
- LRRK2 (leucine rich repeat kinase 2)
